Organism: Homo sapiens
Source: Rat Genome Database Pathway Ontology annotations
Evidence codes: ISO sequence orthology; TAS traceable author statement

Genes annotated directly (5):
- GCG (glucagon): TAS PMID:16929363
- ADCY5 (adenylate cyclase 5): ISO PMID:10894801; ISO PMID:17010343
- ADCY6 (adenylate cyclase 6): ISO PMID:10894801; ISO PMID:17010343
- GNAS (GNAS complex locus): ISO PMID:15687107; ISO PMID:17010343
- GCGR (glucagon receptor): ISO PMID:15687107; ISO PMID:17010343

Pathway: glucagon signaling pathway
Glucagon signaling responds to low levels of circulating glucose to stimulate its release. The action of glucagon signaling is counter-regulatory to the action of insulin and it plays an essential role in glucose homeostasis.
Identifier: PW:0000676
Parent terms: is a peptide and protein hormone signaling pathway; part of glucose homeostasis pathway
